# absent ductus venosus valve

Organism: Mus musculus
Source: Mouse Genome Informatics, Mammalian Phenotype annotations of single-gene genotypes

absence of the valve present on the right side of the ductus venosus at the site of the junction with the inferior vena cava

Genes whose perturbation gives this phenotype (31):
- 1700067K01Rik (RIKEN cDNA 1700067K01 gene): 1700067K01Rik<tm2a(KOMP)Wtsi>/1700067K01Rik<tm2a(KOMP)Wtsi>
- Actn4 (actinin alpha 4): Actn4<tm1a(EUCOMM)Wtsi>/Actn4<tm1a(EUCOMM)Wtsi>
- Adamts3 (ADAM metallopeptidase with thrombospondin type 1 motif 3): Adamts3<tm1b(KOMP)Wtsi>/Adamts3<tm1b(KOMP)Wtsi>
- Adcy9 (adenylate cyclase 9): Adcy9<tm1b(EUCOMM)Wtsi>/Adcy9<tm1b(EUCOMM)Wtsi>
- Anks6 (ankyrin repeat and sterile alpha motif domain containing 6): Anks6<tm1b(KOMP)Wtsi>/Anks6<tm1b(KOMP)Wtsi>
- Atg16l1 (autophagy related 16 like 1): Atg16l1<tm1a(EUCOMM)Wtsi>/Atg16l1<tm1a(EUCOMM)Wtsi>
- Atp11a (ATPase, class VI, type 11A): Atp11a<tm1a(KOMP)Wtsi>/Atp11a<tm1a(KOMP)Wtsi>
- B9d2 (B9 protein domain 2): B9d2<tm1a(EUCOMM)Wtsi>/B9d2<tm1a(EUCOMM)Wtsi>
- Cfap53 (cilia and flagella associated protein 53): Cfap53<em1(IMPC)Wtsi>/Cfap53<em1(IMPC)Wtsi>
- Chtop (chromatin target of PRMT1): Chtop<tm1a(EUCOMM)Wtsi>/Chtop<tm1a(EUCOMM)Wtsi>
- Col4a2 (collagen, type IV, alpha 2): Col4a2<em1(IMPC)Wtsi>/Col4a2<em1(IMPC)Wtsi>
- Coro1c (coronin, actin binding protein 1C): Coro1c<tm1a(KOMP)Wtsi>/Coro1c<tm1a(KOMP)Wtsi>
- Crim1 (cysteine rich transmembrane BMP regulator 1): Crim1<em1(IMPC)Wtsi>/Crim1<em1(IMPC)Wtsi>
- Ehbp1l1 (EH domain binding protein 1-like 1): Ehbp1l1<tm1a(EUCOMM)Wtsi>/Ehbp1l1<tm1a(EUCOMM)Wtsi>
- Flvcr2 (feline leukemia virus subgroup C cellular receptor 2): Flvcr2<tm1a(EUCOMM)Hmgu>/Flvcr2<tm1a(EUCOMM)Hmgu>
- H13 (histocompatibility 13): H13<tm1b(KOMP)Wtsi>/H13<tm1b(KOMP)Wtsi>
- Hmgxb3 (HMG box domain containing 3): Hmgxb3<tm1a(EUCOMM)Wtsi>/Hmgxb3<tm1a(EUCOMM)Wtsi>
- Ltap1 (lipid transport auxiliary protein 1): 4933434E20Rik<tm1a(EUCOMM)Wtsi>/4933434E20Rik<tm1a(EUCOMM)Wtsi>
- Morc2a (microrchidia 2A): Morc2a<em1(IMPC)Wtsi>/Morc2a<em1(IMPC)Wtsi>
- Nsun2 (NOL1/NOP2/Sun domain family member 2): Nsun2<tm1a(EUCOMM)Wtsi>/Nsun2<tm1a(EUCOMM)Wtsi>
- Pth1r (parathyroid hormone 1 receptor): Pth1r<tm1a(EUCOMM)Hmgu>/Pth1r<tm1a(EUCOMM)Hmgu>
- Rpgrip1l (Rpgrip1-like): Rpgrip1l<tm1a(EUCOMM)Wtsi>/Rpgrip1l<tm1a(EUCOMM)Wtsi>
- Setd5 (SET domain containing 5): Setd5<tm1a(EUCOMM)Wtsi>/Setd5<+>
- Sh3pxd2a (SH3 and PX domains 2A): Sh3pxd2a<tm1b(EUCOMM)Wtsi>/Sh3pxd2a<tm1b(EUCOMM)Wtsi>
- Smg9 (SMG9 nonsense mediated mRNA decay factor): Smg9<tm1b(EUCOMM)Wtsi>/Smg9<tm1b(EUCOMM)Wtsi>
- Ssr2 (signal sequence receptor, beta): Ssr2<tm1b(EUCOMM)Wtsi>/Ssr2<tm1b(EUCOMM)Wtsi>
- Tcf7l2 (transcription factor 7 like 2, T cell specific, HMG box): Tcf7l2<tm1a(EUCOMM)Wtsi>/Tcf7l2<tm1a(EUCOMM)Wtsi>
- Tent5c (terminal nucleotidyltransferase 5C): Tent5c<tm1b(KOMP)Wtsi>/Tent5c<tm1b(KOMP)Wtsi>
- Traf6 (TNF receptor-associated factor 6): Traf6<tm2a(EUCOMM)Wtsi>/Traf6<tm2a(EUCOMM)Wtsi>
- Trappc9 (trafficking protein particle complex 9): Trappc9<tm1a(EUCOMM)Wtsi>/Trappc9<tm1a(EUCOMM)Wtsi>
- Tulp4 (TUB like protein 4): Tulp4<tm1a(KOMP)Wtsi>/Tulp4<tm1a(KOMP)Wtsi> PMID:38115643

Identifier: MP:0013876
Synonyms: absent valve of ductus venosus
Parent terms: is a abnormal ductus venosus valve morphology
